# up dehghan

Organism: Homo sapiens
Source: Enrichr library Enrichr Users Contributed Lists 2020
Set type: gene lists contributed by users
Resource: https://maayanlab.cloud/Enrichr

Genes (188):
DNMT1, SMAD7, ELK4, ZBTB16, KLF5, HIF1A, CREM, WWTR1, NR1H2, FOXF2, REPIN1, PLAU, JDP2, ATM, TP53, ZFHX3, RARA, CRTC3, HNF4A, NFYB, ETV4, SPIB, SRF, AHR, NR2F1,
APEX1, STAT1, ATF4, HINFP, NR3C1, TCF4, MZF1, SNAI1, ZNF281, PAX6, SAMD9L, KLF11, NFE2, NFIC, TWIST1, E2F1, PURA, MAX, PGR, CEBPB, RELA, KLF13, CBFB, FOXL1, NPM1,
TBP, NKX3-1, SMAD3, WT1, ESR1, IKZF1, NKX2-8, HDAC9, BRCA1, FOXC1, POU2F2, TFAP2D, MYCN, NR5A2, MAPK14, NFATC2, HOXA5, NFKB1, NFATC3, CPEB1, NR4A1, SP1, ZBTB7A, USF2, GATA1,
ZNF354C, SIRT1, TEAD4, ERG, SNAI2, GATA2, CRTC1, RUNX2, SREBF1, RXRA, MIR133B, JUND, HOXD9, SMARCA2, SREBF2, STAT3, ETS2, ARNT, FOXJ1, NFE2L2, CTCF, SPDEF, POU1F1, PRDM1, AR,
TFAP2A, CRX, KLF4, NFIA, FOS, MYBL2, PPARA, SND1, FLI1, GATA3, NFYA, HNF1A, HMGA1, SP3, SOX17, HIVEP1, FOSL2, ATF2, TFAP2C, UBTF, YY1, SMAD4, NRF1, GTF2I, VDR,
RORB, PCBP1, NR1H3, ATF1, HSF1, TEAD2, JUN, NR1I2, TP73, RBPJ, GLI2, CREB1, SRY, PPARG, TWIST2, BCL6, NR5A1, MTF1, GLI1, EGR1, FOXI1, GATA6, CEBPD, USF1, ELF3,
IRF8, MYOG, HDAC4, IRF2, FOXO3, FOXA1, REL, LTF, MIB2, CACYBP, GFI1, TCF3, ZNF148, POU2F1, MYB, XBP1, RELB, DDIT3, TP63, TEAD1, IRF7, PARP1, E2F6, FOXF1, MEF2A,
ATF3, ELK1, PITX1, PITX2, LEF1, EP300, TFAP4, RUNX1, ETS1, MXI1, STAT5B, SPI1, THRB
